# down in GF only transcriptome

Organism: Homo sapiens
Source: Enrichr library Enrichr Users Contributed Lists 2020
Set type: gene lists contributed by users
Resource: https://maayanlab.cloud/Enrichr

Genes (626):
A1BG, ABCA12, ABCC5, ABCG8, ABHD16B, ABI3BP, ABLIM1, ACAP1, ACSBG1, ACTL7A, ACYP1, ADAM18, ADAM30, ADAMTS19, ADAMTS3, ADAT2, ADCY6, ADGRG5, AGMAT, AKNA, ALPK1, AMELX, AMELY, AMMECR1L, ANKRD12,
ANKRD22, ANKRD23, ANKRD33B, ANKRD50, ANO8, APAF1, APIP, ARAP2, ARFGAP1, ARHGAP4, ARHGAP9, ARL13A, ARMCX6, ARRB2, ARRDC4, ASAP3, ASB13, ASB14, ASIC4, ASIC5, ASTN2, ASXL2, ASXL3, ATF7IP2, ATRIP,
B3GLCT, B3GNT7, B3GNT8, BANP, BARX2, BATF, BATF2, BFSP1, BST2, BTNL2, C1QTNF7, C2, C4A, C4B, C4B_2, C7, CACNG6, CAPN5, CASP4, CASP5, CCDC170, CCDC88B, CCL11, CCL13, CCL22,
CCL24, CCL28, CCL4, CCL4L1, CCL4L2, CCL5, CCL8, CCND1, CCND2, CCR1, CCR10, CCR2, CCR5, CD177, CD2, CD200R1, CD200R1L, CD247, CD274, CD28, CD33, CD3D, CD3E, CD3G, CD4,
CD47, CD48, CD5, CD6, CD69, CD7, CD8A, CDK2, CDRT4, CEACAM20, CENPO, CEP131, CEP19, CER1, CES5A, CFAP47, CFLAR, CHAT, CHIC1, CHRM2, CIITA, CKLF, CLEC11A, CLEC16A, CLEC7A,
CLNK, CMTM7, CNTN1, CNTNAP2, CNTROB, CRB1, CRNN, CRTAC1, CRYBB3, CSF2, CSMD2, CSNK1G3, CSPP1, CST7, CTLA4, CTSW, CXCL10, CXCL12, CXCL9, CXCR6, CYBA, CYFIP2, CYSRT1, DAO, DCAF12L1,
DCAF12L2, DCTD, DDX4, DDX60, DEF6, DENND1C, DERL3, DIO1, DLEC1, DLK1, DMBT1, DNAH2, DNAJB9, DOCK2, DOCK6, DPYS, DSEL, DTX2, DUOX2, DUOXA2, DUT, EAF2, EFHB, EGFL6, EGFR,
EIF2AK2, ELK1, ELOVL1, EMB, EMP3, ENOX2, ENPP4, EPHA6, EPHB6, ERCC6, ERCC8, ERICH1, ETV3, EVI2A, EVI2B, EXOC3L4, EXOC6B, F5, FAM114A1, FAM186B, FAM3B, FAM78A, FAM8A1, FCGR2A, FCGR2B,
FCGR2C, FCGRT, FCHO1, FCRLA, FER, FERD3L, FGD6, FGR, FHAD1, FMN2, FMO1, FRMD8, FRMD8P1, FXYD5, FZD3, GATA3, GATA4, GBP1, GBP2, GBP3, GBP4, GBP7, GCNT1, GJA5, GLB1L2,
GLIPR1, GM2A, GNS, GPM6A, GPR160, GPR18, GPR27, GPR62, GPSM3, GRIA4, GRK4, GSDMC, GSG1L, GSK3A, GTF2H3, GZMA, GZMB, GZMH, GZMK, HAAO, HEATR5A, HELB, HES3, HMGCS2, HOXB1,
HPGDS, HPS5, HSD11B1, HSF5, HSPA12A, HSPB9, HTRA3, ICOS, IDO1, IFI35, IFITM2, IFITM3, IFNA1, IFNA10, IFNA13, IFNA14, IFNA16, IFNA17, IFNA2, IFNA21, IFNA4, IFNA5, IFNA6, IFNA7, IFNA8,
IFNG, IFRD1, IFT22, IGFBP1, IGLL1, IGLL5, IKZF1, IKZF3, IL12A, IL12RB1, IL13RA1, IL15RA, IL16, IL17C, IL17D, IL18BP, IL2RB, IL2RG, IL3RA, INPP4B, INPP5F, INSL6, IPCEF1, IRAK2, IRF1,
IRF4, IRF8, ISG15, ITGAD, ITGAE, ITGAL, ITGAM, ITGB6, ITGB7, ITM2A, ITPK1, JAKMIP2, KBTBD7, KCNAB2, KCNE2, KCNQ4, KCTD16, KERA, KIF16B, KIF23, KIF3B, KLF9, KLHL25, KMT2C, KPNA2,
KRTAP19-1, KRTAP19-3, KRTAP19-5, KRTAP19-6, LAPTM5, LAT2, LAX1, LCK, LCN2, LCP2, LGR5, LHX1, LIMD2, LINS1, LIPC, LMTK3, LPXN, LRFN5, LRRC1, LRRC19, LRRC37A, LRRC37A2, LRRC37A3, LRRC37B, LRRIQ3,
LRRK1, LTB4R2, LY6D, LY6E, LY6K, LY75, LY75-CD302, LYPD8, MAFA, MAP4K1, MAP4K2, MAP9, MARVELD3, MBD1, MBL2, MCEE, METRN, MKNK1, MLANA, MLKL, MN1, MOG, MORN4, MOV10, MOXD1,
MPEG1, MPZL1, MPZL3, MRO, MRPL57, MS4A18, MTA3, MUC1, MUC4, MUC5B, MXD1, MYH7, MYL7, MYO1F, MYT1, N4BP1, NAA16, NCF1, NCF1B, NCF1C, NCKAP1L, NCOA7, NDC1, NFATC1, NFATC2,
NFKBIZ, NFYA, NKG7, NLRC3, NOS2, NOX1, NPPB, NPTX2, NPY, NR0B2, NSUN5, NSUN5P2, NT5E, NUAK2, NUDT5, NUP85, OAS3, OGFOD1, P2RX6, P2RY2, P4HA2, PAIP2B, PARD3, PARP12, PARP14,
PARP3, PARVG, PCDH1, PDGFD, PFKFB3, PIK3AP1, PIK3C2A, PIK3CD, PIK3CG, PINLYP, PIR, PLA2G5, PLAC1, PLET1, PLPP7, PNPLA7, PODNL1, POLD1, POU2AF1, POU3F2, PPP1R13L, PPP1R9A, PRDM10, PRKCH, PRMT7,
PRR32, PRRX1, PRSS57, PSD4, PSMB9, PTH, PTK6, PTPRCAP, PUS1, RAB11FIP4, RAB19, RAPH1, RASAL3, RASGRP1, RBM27, RBMS2, RBP4, RBPMS, RECK, REG3G, RERE, RHOH, RMDN3, RMI2, RMP64,
RNASE6, RNF122, RNF181, RNF19B, RNF213, RNF216, RPTOR, RSBN1L, RTKN2, RTP4, RYR1, S1PR4, SAA1, SAA2, SACK1C, SAFB2, SCARB1, SCLY, SCRN3, SDC4, SEMA6B, SERPINB2, SERPINB9, SFTPA1, SFTPA2,
SH2D1A, SH2D5, SHROOM1, SIAH2, SIGLEC6, SKAP2, SLAIN2, SLAMF7, SLAMF8, SLC12A8, SLC16A3, SLC16A8, SLC17A4, SLC27A5, SLC28A1, SLC28A2, SLC30A10, SLC30A5, SLC35F2, SLC36A3, SLC38A4, SLC40A1, SLC46A1, SLC60A1, SLC6A14,
SLC9A3, SLCO3A1, SLPI, SMARCC1, SMPDL3A, SMPDL3B, SMR3A, SNAI3, SNAP91, SOX21, SOX6, SP110, SP140, SP140L, SPATA6, SPPL2A, SPTBN4, SRD5A2, SRGN, SRRM3, SS18L1, SSH1, ST6GAL1, STARD3NL, STAT4,
STK32A, STOM, STRA8, SUN2, TAC4, TAF9, TAP1, TAPBPL, TAT, TBC1D10C, TBL1XR1, TBX18, TC2N, TCEANC, TCF12, TCF7L2, TDRKH, TEX261, THY1, TIFA, TIPE3, TK2, TLR1, TLR2, TLX1,
TMC3, TMEM100, TMEM129, TMEM140, TMEM208, TMEM91, TMF1, TNFRSF11A, TNFRSF14, TNFRSF17, TNFSF10, TNFSF13, TNFSF13B, TNNI2, TRAF3IP3, TRAF5, TRAFD1, TRAPPC11, TRAT1, TRIB3, TRIM15, TRIM40, TRPM3, TSR3, TTC9C,
TTLL7, TTLL9, TTN, UBD, UBE2L6, UBN2, UBR2, UGGT2, ULK4, UNC13D, UNC5CL, UNKL, USP26, USP9Y, VANGL1, VEGFA, VNN1, VPREB1, VPREB3, XAF1, YES1, ZBP1, ZBTB12, ZBTB20, ZC3H12A,
ZGRF1
